Set: KCNJ8
Species: Homo sapiens
Database: Enrichr library BioPlex 2017
Set type: proteins that physically interact with the named protein or belong to its complex
Resource: http://bioplex.hms.harvard.edu/

Genes (12):
P2RX4, HLA-DQA1, ADAM33, NAALADL2, CDH5, MCOLN3, TMED6, PLXDC2, CD1E, TCTN2, CD1B, GPR21
